Organism: Sus scrofa
Source: Gene Ontology annotations
Aspect: molecular function
Evidence codes: IEA electronic annotation

Genes annotated directly: enables, IEA (14):
- NPL
- THA1 (threonine aldolase 1)
- ACOD1 (aconitate decarboxylase 1)
- TSEN34 (tRNA splicing endonuclease subunit 34)
- FH (fumarate hydratase)
- NEIL2 (nei like DNA glycosylase 2)
- HOGA1 (4-hydroxy-2-oxoglutarate aldolase 1)
- POLB (DNA polymerase beta)
- PTGES2 (prostaglandin E synthase 2)
- NEIL1 (nei like DNA glycosylase 1)
- GLDC (glycine decarboxylase)
- TSEN2 (tRNA splicing endonuclease subunit 2)
- MOCOS (molybdenum cofactor sulfurase)
- DERA (deoxyribose-phosphate aldolase)

Further genes annotated to more specific terms (163):
PAICS, P15466, SGSM2, ADCY7, NPR1, FTCD, HSD17B4, HACD3, CALN1, DDC, CLYBL, GGACT, HTD2, CA7, DCPH1, ALAD, PCBD1, HCCS, ALOX5AP, SHMT1, ACO1, GAD1, HACD1, APIP, NAXD,
PTGIS, ADCY4, GUCY2C, ADCY5, ALKBH1, UMPS, AMD1, FASN, SDS, MOCS1, URAD, ECHDC3, HDC, ACMSD, HMGA2, PCBD2, ENOSF1, ADCY3, TBXAS1, HMCES, RNASE2, LOC100520618, ENO3, NPR2, GUCY1A1,
SGPL1, UROS, UROD, CA11, DDT, EHHADH, ALDOA, TPI1, LOC110261667, CENPV, CA14, SDSL, PDXDC1, GUCY1B1, CDYL, POLQ, ENO1, ACO2, CA13, ADCY9, ECHDC2, NEIL3, FECH, ME1, PAM,
GATD1, ETNPPL, UROC1, CA3, LOC100737927, A0A8W4FHF6, PISD, CYP1A2, A0A287AEF4, PPCDC, CA1, COQ4, CHAC1, PTS, CYP1A1, MLYCD, ENO2, ALOX15, HACL1, POLL, GMDS, CHAC2, ADCY8, CA10, MGST2,
PCK2, HACD4, RNASE1, HMGCL, NTHL1, A0A8W4FIZ9, SHMT2, CBS, A0A8W4FDH0, ADCY6, ALDOB, KYAT1, ADCY10, PCK1, CA8, ASL, HAL, GADL1, AUH, ENO4, TKFC, GUCY2D, CA4, TGDS, AZIN2,
FAHD1, KYAT3, ADSL, HADHA, LOC100625149, MVD, ALDOC, GOT1, LTC4S, GGCX, SCLY, RPS3, CSAD, POLG, UXS1, XRCC5, CA5A, L3HYPDH, GGCT, ECHS1, HMGCLL1, CTH, GUCY1A2, GLO1, ADCY1,
CA12, ADCY2, ECHDC1, CA2, XRCC6, HACD2, RNASET2, IREB2, CA6, CA9, ODC1, GAD2, MGST3

GO term: lyase activity
Catalysis of the cleavage of C-C, C-O, C-N and other bonds by other means than by hydrolysis or oxidation, or conversely adding a group to a double bond. They differ from other enzymes in that two substrates are involved in one reaction direction, but only one in the other direction. When acting on the single substrate, a molecule is eliminated and this generates either a new double bond or a new ring.
Identifier: GO:0016829
Parent terms: is a catalytic activity
Child terms with annotated genes: protoporphyrin ferrochelatase activity (1); carbon-carbon lyase activity (50); carbon-oxygen lyase activity (72); carbon-nitrogen lyase activity (12); carbon-sulfur lyase activity (11); phosphorus-oxygen lyase activity (28); protein-DNA covalent cross-linking activity (1)
